GO term: seryl-selenocysteinyl-tRNA kinase activity
Species: Canis lupus familiaris
Database: Gene Ontology annotations
Description: Catalysis of the reaction: Ser-tRNA(Sec) + ATP = Sep-tRNA(Sec) + ADP.
Identifier: GO:0098620
Parent terms: is a phosphotransferase activity, alcohol group as acceptor; is a catalytic activity, acting on a tRNA
Aspect: molecular function
Evidence codes: IEA electronic annotation

Genes annotated directly (1):
- PSTK (phosphoseryl-tRNA kinase): enables, IEA
